GO term: sphinganine-1-phosphate biosynthetic process
Species: Mus musculus
Database: Gene Ontology annotations
Description: The chemical reactions and pathways resulting in the formation of sphinganine-1-phosphate, the phosphorylated derivative of D-erythro-2-amino-1,3-octadecanediol.
Identifier: GO:0006669
Synonyms: dihydrosphingosine-1-phosphate biosynthesis; dihydrosphingosine-1-phosphate biosynthetic process; sphinganine-1-phosphate anabolism; sphinganine-1-phosphate biosynthesis; sphinganine-1-phosphate formation; sphinganine-1-phosphate synthesis
Parent terms: is a sphinganine-1-phosphate metabolic process; is a phospholipid biosynthetic process; is a sphingolipid biosynthetic process
Aspect: biological process
Evidence codes: IBA biological aspect of ancestor; IDA direct assay; IEA electronic annotation; ISO sequence orthology; ISS sequence or structural similarity

Genes annotated directly (1):
- Sphk2 (sphingosine kinase 2): involved in, IDA PMID:10751414; ISS; IBA; IEA; 1 more
